# abnormal macrophage cell number

Organism: Mus musculus (genes given as human orthologs)
Source: Harmonizome dataset MPO Gene-Phenotype Associations
Set type: phenotype
Association: gene-phenotype associations from phenotyping studies of knockout mice
Measurement: association by various assays depending on phenotype

an anomaly in the number of macrophages (Mammalian Phenotype Ontology, MP_0020202)

Genes (170):
SIRT7, CEBPB, PTH, CCBE1, GJD4, CYP27B1, ASL, SMPD1, NFE2, FBLIM1, THRA, STEAP4, IFNB1, IL6ST, CLCN7, TOB2, CAMK4, MDK, IL2RG, SLC29A3, SGPL1, C3AR1, MSX2, EBF1, TCF7,
NFKB1, ARHGAP15, P2RX7, SPARC, CTSV, CLDN18, IKZF1, PIK3CG, MITF, GPR55, NR3C1, RELB, ADGRF5, CD200, DOK3, LILRB4, LIF, SQSTM1, CSF1, CD47, ADGRE1, SUMF1, LSP1, LDLR, HR,
RASSF2, FOSL2, SPI1, APC, NOS2, NFKBIB, KMT2E, ID1, RARRES2, FGFR3, LIFR, TMEM64, VCP, IRF8, SH3BP2, BHLHE41, MC4R, NFKBIA, NLRP3, MPZ, TNFSF11, IL36R, C4A, ESR1, PLCG2,
CARTPT, CYP19A1, WDR1, NPC1, GNPTAB, TCIRG1, MSI2, BGLAP, CNOT3, CSF1R, ITGB3, LEP, FARP2, SFTPD, CXCL14, GATA1, LYST, AGER, LCN2, IRS1, EGR1, POSTN, CTSK, PTHLH, KLF15,
SCTR, PLA2G15, FOS, TNFRSF11A, MAEA, TNFRSF11B, CCR4, IAPP, CLEC2D, RGS10, LYN, IRAK3, TGM2, MFAP2, HCST, PTPN2, C5AR1, NFE2L2, MMP2, PRKDC, TRPV5, AKR1A1, CCL13, ABCG1, BCL3,
HIVEP3, INPP5D, B3GNT6, INPP4B, MEFV, BIRC3, PLAT, COL10A1, USP21, C3, LGALS3, LITAF, NPY2R, RAD50, KL, DKK2, SPP1, LRRK1, NCOR2, GAB2, RIOX2, SHCBP1, FLT3LG, RAG2, TRIB1,
RAG1, IL13, IL18, GGT1, ANKRD11, STAT1, PROX1, IGHM, GPR68, CCR2, MIR122, LRP5, THRB, PTN, ESRRA, TNFAIP3, MMP9, HSPG2, SUCO, CNN2

Link: http://www.informatics.jax.org/searches/Phat.cgi?id=MP:0020202
